Organism: Canis lupus familiaris
Source: Gene Ontology annotations
Aspect: biological process
Evidence codes: IEA electronic annotation

Genes annotated directly (3):
- SIX4 (SIX homeobox 4): involved in, IEA
- WNT10A (Wnt family member 10A): involved in, IEA
- NKX2-6 (NK2 homeobox 6): involved in, IEA

Further genes annotated to more specific terms (3):
HDAC1, CYP26B1, INTU

GO term: tongue development
The process whose specific outcome is the progression of the tongue over time, from its formation to the mature structure. The tongue is the movable, muscular organ on the floor of the mouth of most vertebrates, in many other mammals is the principal organ of taste, aids in the prehension of food, in swallowing, and in modifying the voice as in speech.
Identifier: GO:0043586
Parent terms: is a sensory organ development
Child terms with annotated genes: tongue morphogenesis (4); fungiform papilla development (2)
